Organism: Homo sapiens
Source: MSigDB 2026.2.Hs, GO biological process

Members (9):
PPOX, ALAS1, UROD, COX15, HMBS, COX10, CPOX, ALAD, UROS

Gene set: GOBP_HEME_A_BIOSYNTHETIC_PROCESS
heme A biosynthetic process
Exact source: GO:0006784
